Disease: complex cortical dysplasia with other brain malformations 14A
Species: Homo sapiens
Database: Alliance of Genome Resources disease annotations
Description: A complex cortical dysplasia with other brain malformations that is characterized by a global developmental delay with impaired intellectual development, motor delay, poor speech development, and early-onset seizures, often focal or atypical absence and that has material basis in homozygous mutation in the ADGRG1 gene on chromosome 16q21.
Identifier: DOID:0080922
Synonyms: BFPP; bilateral frontoparietal polymicrogyria; CDCBM14A; cerebellar ataxia with neuronal migration defect; complex cortical dysplasia with other brain malformations 14A, (bilateral frontoparietal)
Parent terms: is a autosomal recessive disease; is a polymicrogyria; is a complex cortical dysplasia with other brain malformations
Evidence codes: IAGP association of genotype and phenotype

Associated genes (1):
- ADGRG1 (adhesion G protein-coupled receptor G1): implicated, IAGP
